Organism: Mus musculus
Source: Enrichr library MGI Mammalian Phenotype 2017
Set type: genes associated with a phenotype

Genes (64):
Adam22, Aire, Arsa, Aspa, Atp8a2, Bace1, Canx, Cd19, Cd300lf, Cd4, Cd59a, Cd86, Cd8a, Cisd2, Cp, Csf1r, Cx3cr1, Cxcl10, Dst, Edaradd, Eef1a2, Eif2b5, Fasl, Fas, Fgd4,
Fig4, Galc, Gars1, Gjb1, Gjc3, Gnptab, HLA-A, Hspg2, Ifnb1, Kif14, Lama2, Lamc1, Lgi4, Litaf, Lpin1, Mgat5b, Mpz, Mag, Psap, Ndrg1, Npc1, Pex7, Plp1, Mbp, Ptpre,
Pmp22, Qki, Scarb2, Scyl1, Sh3tc2, Slc12a6, Slc17a5, Slc33a1, Sox10, Stmn1, Tenm4, Tert, Tpp1, Ugt8a

Gene set: MP:0000921 demyelination
